Set: PMC7076845 F7
Species: Homo sapiens
Database: Enrichr library PFOCR Pathways 2023
Study: PMC7076845
Set type: genes read from a pathway figure of a published paper
Resource: https://pfocr.wikipathways.org/

Genes (35):
- PLCG2 (phospholipase C gamma 2)
- LTA (lymphotoxin alpha)
- CNTF (ciliary neurotrophic factor)
- LAT (linker for activation of T cells)
- BCR (BCR activator of RhoGEF and GTPase)
- CD14 (CD14 molecule)
- RELB (RELB proto-oncogene, NF-kB subunit)
- MYD88 (MYD88 innate immune signal transduction adaptor)
- ATM (ATM serine/threonine kinase)
- GADD45B (growth arrest and DNA damage inducible beta)
- TIRAP (TIR domain containing adaptor protein)
- EGF (epidermal growth factor)
- SYK (spleen associated tyrosine kinase)
- BTK (Bruton tyrosine kinase)
- TRADD (TNFRSF1A associated via death domain)
- EDAR (ectodysplasin A receptor)
- NGF (nerve growth factor)
- LTBR (lymphotoxin beta receptor)
- TRAF6 (TNF receptor associated factor 6)
- TRAF5 (TNF receptor associated factor 5)
- TRAF3 (TNF receptor associated factor 3)
- TRAF2 (TNF receptor associated factor 2)
- TNF (tumor necrosis factor)
- LBP (lipopolysaccharide binding protein)
- XIAP (X-linked inhibitor of apoptosis)
- CYLD (CYLD lysine 63 deubiquitinase)
- NLK (nemo like kinase)
- EDARADD (EDAR associated via death domain)
- TRAF1 (TNF receptor associated factor 1)
- TRIM25 (tripartite motif containing 25)
- LCK (LCK proto-oncogene, Src family tyrosine kinase)
- CD40 (CD40 molecule)
- BLNK (B cell linker)
- LYN (LYN proto-oncogene, Src family tyrosine kinase)
- LTB (lymphotoxin beta)
